Encephalomyelitis
Homo sapiens, Enrichr library DisGeNET

Set type: genes associated with a disease
Resource: https://www.disgenet.org

Genes (347):
TNFRSF4, LANCL1, AIMP1, NOD1, HRH3, ALB, ABCG2, IL11, AHR, IL17F, TH, CASP3, FYB1, APOA1, DNALI1, LCN2, ALKBH1, IFNA13, TRBV20OR9-2, CD2, CDR2, SNCB, TREM2, LAMC2, ICOS,
MIR26A1, CCR2, CXCR2, VDR, CXCR4, GALR2, IFNG, LIF, CD226, BHLHE40, OCLN, TBK1, AICDA, GSTO1, DPYSL2, RAG1, IL1B, SHH, ZEB1, LGALS8, HSPA4, NTF3, THYN1, JAG1, CD52,
MMP12, GPI, NOD2, PNMA1, STAT3, IL9, S1PR1, NR1I2, PTGDS, CFLAR, TGFB1, IL4, CAT, CDKN2D, NFKB1, CDKN2A, PPARA, SLAMF6, CRYAB, GJB1, AIMP2, MAP3K5, AGER, TNFSF10, AIF1,
MTR, CD46, IL2RB, RPSA, CBLB, IL11RA, MMP8, SLC22A17, APOE, B2M, ENTPD1, CSF2, CNTF, PLP1, IL15, IL10, CD40, IFNB1, PDXP, ITGAM, CXCL13, SLC52A1, TNFRSF9, CCR7, GOSR1,
PRDX5, E2F1, EBNA1BP2, CCL4, TRPM4, EPHB2, ARHGEF2, CD276, HLA-C, EPO, HPGDS, RPS19, MST1, MIP, MIR338, MIR326, IL17A, TIMP1, SIRT1, CLDN4, IL25, TLR7, HRH1, PLA2G4A, IL6ST,
HAVCR2, POLDIP2, CCR6, CERS6, PTGES, NTRK1, RABEPK, CD86, IL32, GRM1, APC, DLK1, CD24, FABP7, LTBR, CERS2, IFNR, EGR2, CH25H, HMOX1, GFAP, TTN, S100A1, PPARD, ALOX5,
SELPLG, MIR132, MYDGF, ELAVL3, MIR125A, C1QTNF6, IL1A, IL6, STAT4, CXCL12, FOXP3, MIR155, HLA-DRB5, PTHLH, SMPD1, RNF19A, CRK, CDR3, IL2RA, MBP, TP63, IFNA1, AFA1, RBM45, TLR8,
TGFB2, IL7, CNR1, IRGM, PADI2, PTH, IL13, MYD88, MAP1B, CD80, IGF1, CHGA, TMED5, DUSP10, RIPK2, CD47, LEP, KCNK2, IL5, ATG5, GCK, ARMH1, MAPK1, F9, SYVN1,
SOD1, NLRP3, BTN2A2, NCF1, SEMA4A, IRF4, DUSP14, ESR2, IL1R1, CX3CR1, STAT1, LPA, GPNMB, COMT, IL18, HPX, EOMES, CCR5, IL27, F2RL1, MIRLET7E, AR, MIR17, CRP, GPBAR1,
SORT1, DUSP1, WDR48, CCL4L2, KLK6, HPSE, IL17D, GRAP2, KLK8, GATA3, BCAP31, VEGFA, CTLA4, PRH2, GAL, UCP2, TNF, CCL4L1, CCL1, GNE, P2RX7, MIR146A, PTPRC, REG1A, BGN,
ALCAM, KRT20, AQP4, CCL2, EGR1, LGALS3, FADD, RGMA, NTN1, PECAM1, DELEC1, STAT6, ISYNA1, TNFSF13B, CLDN3, CXCR3, HRH2, NR4A1, TLR3, CD44, TP53, IL1RN, ESR1, C3AR1, IL17RC,
TRPV1, CD1D, TLR2, MIR20B, SPARC, C3, TNFRSF1B, CSF3, SPP1, TMEM176B, TLR9, ISG20, MST1R, SIRPA, DLL4, TRPM2, TOB1, PPARG, KLK10, TNFRSF1A, MS4A1, CXCL1, C5AR1, PSMD10, COIL,
IL7R, ICAM1, TNFRSF12A, SLC25A37, CXCL11, ACKR1, LRPPRC, CLU, HLA-DPB1, NOS2, S100B, CCL3, AHSA1, TGFB3, MAP4K3, ERVW-1, IL2, IL23A, MALT1, BDNF, PGPEP1, SLC6A1, IL23R, CD200R1, HPRT1,
FUT7, NR4A2, CAPG, TLR4, CASP8, CD40LG, HLA-DRB1, ACE, CD274, CXCL10, MSC, CBL, CD28, OLIG1, PSMD7, GLI1, ATP2B2, GRM5, MOG, KIT, MAPK14, RTN4R
